Organism: Homo sapiens
Source: Probes & Drugs

Targets (7):
- CAMK1G (calcium/calmodulin dependent protein kinase IG): inhibitor; biochemical pActivity 5.94
- CAMK2B (calcium/calmodulin dependent protein kinase II beta): inhibitor; biochemical pActivity 6.49
- CAMK2D (calcium/calmodulin dependent protein kinase II delta): inhibitor; biochemical pActivity 6.47
- CDK10 (cyclin dependent kinase 10): inhibitor; biochemical pActivity 6.02
- FN3K (fructosamine 3 kinase): inhibitor; biochemical pActivity 5.79
- GSK3B (glycogen synthase kinase 3 beta): biochemical pActivity 5.09
- MAPK1 (mitogen-activated protein kinase 1): inhibitor; biochemical pActivity 6.05

Compound: RO3303031-000
